Organism: Xenopus laevis
Source: Alliance of Genome Resources disease annotations
Evidence codes: IEA electronic annotation

Associated genes (2):
- mfsd2a.S (major facilitator superfamily domain containing 2A S homeolog): implicated via orthology, IEA based on MFSD2A (Hsa)
- mfsd2a.L (major facilitator superfamily domain containing 2A L homeolog): implicated via orthology, IEA based on MFSD2A (Hsa)

Disease: primary autosomal recessive microcephaly 15
A primary autosomal recessive microcephaly characterized by impaired intellectual development with poor speech, progressive microcephaly, and appendicular spasticity that has material basis in homozygous or compound heterozygous mutation in the MFSD2A gene on chromosome 1p34.
Identifier: DOID:0070277
Synonyms: MCPH15; MFSD2A-RELATED CONDITION; NEDMISBA; neurodevelopmental disorder with progressive microcephaly, spasticity, and brain imaging abnormalities
Parent terms: is a autosomal recessive primary microcephaly
